Relations of Homo sapiens TMEM175 in curated interaction databases, through Pathway Commons

TMEM175 interacts with APP (BioGRID) [PMID 21832049]; GPR37 (IntAct/BioGRID) [PMID 28298427]; SAR1B (BioGRID) [PMID 33961781]; TMEM154 (BioGRID) [PMID 33961781]; TNFRSF10C (BioGRID) [PMID 33961781]; TTYH1 (BioGRID) [PMID 33961781].